Organism: Mus musculus
Source: Gene Ontology annotations
Aspect: molecular function
Evidence codes: IBA biological aspect of ancestor; IDA direct assay; IEA electronic annotation; IGI genetic interaction; IMP mutant phenotype

Genes annotated directly (1):
- Hgsnat: enables, IDA (part of heparan sulfate proteoglycan catabolic process) PMID:16960811; IDA (part of heparan sulfate proteoglycan catabolic process; occurs in lysosomal lumen) PMID:16960811; IGI with UniProtKB:Q68CP4 (part of heparan sulfate proteoglycan catabolic process; occurs in lysosomal lumen) PMID:16960811; IMP PMID:27491071; 2 more

GO term: heparan-alpha-glucosaminide N-acetyltransferase activity
Catalysis of the reaction: alpha-D-glucosaminyl-[heparan sulfate](n) + acetyl-CoA = N-acetyl-alpha-D-glucosaminyl-[heparan sulfate](n) + CoA + H+.
Identifier: GO:0015019
Parent terms: is a N-acetyltransferase activity
